Organism: Rattus norvegicus
Source: Alliance of Genome Resources disease annotations
Evidence codes: IEA electronic annotation

Associated genes (1):
- Gpr68 (G protein-coupled receptor 68): implicated via orthology, IEA based on GPR68 (Hsa)

Disease: amelogenesis imperfecta type 2A6
An amelogenesis imperfecta that is characterized by enamel of normal thickness that is hypomineralized and has a mottled appearance and that has material basis in homozygous mutation in the G protein-coupled receptor-68 (GPR68) on chromosome 14q32.
Identifier: DOID:0080960
Synonyms: AI2A6; Amelogenesis Imperfecta Hypomaturation Type, 2A6; Amelogenesis Imperfecta, Hypomaturation Type, IIA6
Parent terms: is a autosomal recessive disease; is a Amelogenesis Imperfecta Hypomaturation Type
